Organism: Bos taurus
Source: Gene Ontology annotations
Aspect: biological process
Evidence codes: IEA electronic annotation

Genes annotated directly (2):
- FGF10 (fibroblast growth factor 10): involved in, IEA
- FGF7 (fibroblast growth factor 7): involved in, IEA

GO term: secretion by lung epithelial cell involved in lung growth
The controlled release of liquid by a lung epithelial cell that contributes to an increase in size of the lung as part of its development.
Identifier: GO:0061033
Parent terms: is a secretion by cell; part of lung growth
